Set: COLO829
Species: Homo sapiens
Database: Harmonizome dataset CCLE Cell Line Gene CNV Profiles
Description: disease: malignant melanoma (Cell Line Ontology, CLO_0002563)
Set type: cell line
Association: gene-cell line associations by copy number variation of gene across cell lines
Measurement: copy number variation by microarray

High copy number (382):
BMPR1A, NF1, RARB, TOP2B, OXSM, LINC00692, MIR4442, NGLY1, LRRC3B, LINC00971, ZNF285, MKRN3, MIR4508, IL13RA2, DOCK10, LRCH2, CCT8L2, TPTEP1, XKR3, ANKRD62P1-PARP4P3, PDX1, OR6V1, OR6W1P, LOC649352, ATP5F1EP2,
OR9A2, HERC2P2, H6PD, LOC93432, MOXD2P, KIAA1143, ZNF502, KIF15, ZNF501, TRPV5, SOFU1, KEL, EPHB6, TRPV6, ITIH1, NEK4, SNORD19B, GLT8D1, SPCS1, GNL3, SNORD69, SNORD19, IQCF6, GRM2, IQCF3,
IQCF4P, TEX264, TAS2R40, GSTK1, CASP2, TMEM139, OR2A2, OR2A12, OR2A25, OR2A5, LINC00696, DUSP7, IQCF5, IQCF1, IQCF2, OR2A14, SELENOK, ACTR8, WDR91, CHDH, TMEM140, CYREN, DCAF1, MIR490, STRA8,
MIR4787, SLC13A4, STMP1, FAM180A, MANF, RBM15B, NUP205, PRSS1, KIAA1549, ZC3HAV1L, AHCYL2, MIR135A1, GLYCTK, CNOT4, ZC3HAV1, AGK, CHRM2, LOC349160, MUSTN1, STIMATE, STIMATE-MUSTN1, MIR564, TMEM42, ITIH3, ZDHHC3,
ITIH4, TGM4, RFT1, TPI1P2, TNPO3, BAP1, RAD54L2, LUZP6, MTPN, TAS2R60, TAS2R41, ZYX, FAM131B, TOPAZ1, EPHA1, OR6B1, RPL29, ACY1, GPR62, RRP9, ABHD14B, ABHD14A, PARP3, PCBP4, POC1A,
ABHD14A-ACY1, CLCN1, ZNF800, MIR592, OR2F1, XCR1, CCR1, AGBL3, CXCR6, LARS2-AS1, IL17RB, MIR4468, LARS2, HEMK1, C3orf18, CISH, MAPKAPK3, MTRNR2L6, LIMD1, LIMD1-AS1, PRKCD, TSPAN33, SMO, PRSS37, OR9A4,
LOC407835, LOC100130880, TAS2R38, CLEC5A, CREB3L2, SSBP1, TAS2R5, TAS2R3, TAS2R4, MIRLET7G, TMEM213, SLC6A20, WDR82, CCR9, CACNA2D3-AS1, STRIP2, ATP6V0A4, PTN, DGKI, SVOPL, PAX4, LRTM1, GCC1, ARF5, FSCN3,
ZNF197, ZNF660, ZNF35, CYB561D2, NPRL2, TMEM115, ZMYND10, DENND11, WEE2-AS1, WEE2, CDCP1, CLEC3B, EXOSC7, DNAH1, CISD2, OR2F2, SPATA12, UBE2D3, PHF7, NISCH, SEMA3G, TNNC1, GARIN1A, LINC01000, LOC100130705,
ATP6V1F, KCP, METTL2B, IRF5, CCDC136, OPN1SW, CALU, PBRM1, TWF2, TLR9, ALAS1, FLNC, SPSB1, GARIN1B, MIR138-1, TMEM158, RTP3, CCR2, CCR5, CCR3, SACM1L, NICN1, FYCO1, BPGM, TCTA,
AMT, CLEC2L, KLRG2, FMC1, HIPK2, FLJ40288, IFT56, WNT5A, NAA80, HYAL3, IFRD2, HYAL1, MST1, APEH, TRIM24, HYAL2, TUSC2, ESRG, AKR1D1, USP19, QARS, IMPDH2, MIR425, DALRD3, MIR191,
WDR6, NDUFAF3, DAG1, PPM1M, P4HTM, LEP, MIR129-1, CCDC66, TASOR, RBM28, IMPDH1, LZTFL1, PRRT4, MIR593, SLC35B4, SND1-IT1, AKR1B1, QRICH1, PDE12, LRGUK, HESX1, CACNA2D2, ASB14, ARHGEF3-AS1, LOC100129148,
FMC1-LUC7L2, LUC7L2, SLC9B1, CACNA1D, IL17RD, NFKB1, ABHD5, HILPDA, SLC9B2, DENND6A, NDUFB2, ADCK2, NDUFB2-AS1, ARF4, CCRL2, LTF, STAB1, CDHR4, ZNF445, TCAIM, DENND2A, GMPPB, RNF123, AMIGO3, MON1A,
MST1R, MIR5193, INKA1, IP6K1, PLXNA4, MRPS33, BDH2, PTH1R, DDIT4L, MYL3, NRADDP, CCDC12, RBM5-AS1, USP4, TMIE, ALS2CL, LRRC2, CRIPTO, PRSS50, CALD1, MKRN1, LOC100132146, PODXL, UBN2, KDM7A-DT,
RAB19, EMCN, SLC37A3, SCAP, MIR335, MEST, CEP41, CPA1, MESTIT1, C3orf62, MIR4271, CPA2, SSMEM1, CPA5, CPA4, LRRC4, RASSF1, RBM6, LAMB2, LAMB2P1, KLHDC8B, CCDC71, CIMIP7, BSN-DT, BSN,
AKR1B15, AKR1B10, TKT, SMKR1, ZKSCAN7, SNRK, ARIH2, TACR3, GNAI2, LSMEM2, SEMA3B, RHOA, APPL1, UQCC5, NT5DC2, TBXAS1, PRSS58, UBA7, CAMKV, TRAIP, LOC256880, H2AZ1, ARIH2OS, DAPP1, LAMTOR3,
DNAJB14, CENPE, KDM7A, NBEAL2, SETD2, MGC27345, ERC2-IT1

Low copy number (251):
DNAH5, CNOT1, FGFR2, SRGAP3, CDH10, LSP1P3, OR11H12, TRIM49C, LOC642426, TYW3, FCGR1CP, LOC257396, MOCS2, UBTFL1, ARSH, GPIHBP1, OR2T10, OR2T11, CRYZ, GDNF, PRLR, TTC33, PTGER4, LOC153684, RPL37,
SNORD72, LOC100506548, LOC100132356, ANXA2R, PAIP1, NUP155, POTEG, BRIX1, DNAJC21, RAD1, HMGCS1, CCL28, TMEM267, NIM1K, C5orf34, RANBP3L, SKP2, LMBRD2, MIR580, CAPSL, IL7R, H2BC18, EGFLAM-AS4, MROH2B, SELENOP,
LOC646719, LOC648987, NNT, MIR3650, LIFR, RICTOR, AGXT2, TTC23L, SLC1A3, NADK2, BRD9, CCDC152, OSMR, PRKAA1, ZBTB35, MRPS30, DAB2, CPLANE1, AMACR, RXFP3, C1QTNF3, RIMOC1, FBXO4, TARS1, MTMR12,
GHR, MIR4279, C5orf22, UGT3A2, GOLPH3, IFT22, EGFLAM, CARD6, WDR70, TANC1, LOC340113, SUB1, OXCT1, FYB1, FGF10, NIPBL, NPR3, ZFR, DROSHA, SPEF2, UGT3A1, GRID1, PLCXD3, C9, BASP1-AS1,
LOC388692, TAS2R1, SNHG18, SNORD123, ZNF622, BASP1, PURPL, CCT5, MARCHF6, CMBL, HCN1, LOC100130744, OTULINL, C1QTNF3-AMACR, PRDM9, ANKRD33B, LOC401177, CDH9, ROPN1L, C6, SLC6A18, MIR4637, ANKH, MTRR, FASTKD3,
CDH6, RUMY2, SNX29, UBE2QL1, MED10, LINC01018, SLC6A19, LOC340107, ATPSCKMT, DAP, OTULIN, PMCHL1, SLC45A2, CFAP90, FCGR1BP, H2BP1, FGFR1, CLPTM1L, MIR4457, LINC02145, SRD5A1, TENT4A, MIR4458, MIR4636, SLC6A3,
MIR4278, EXOC3-AS1, MIR4635, NSUN2, LINC01020, SLC9A3-OT1, EXOC3, MIR4456, SLC9A3, SDHAP3, PDZD2, NKD2, LOC100506688, SLC12A7, LOC442132, C7, IRX1, BTNL8, LOC145837, RPLP1, KIF23, PDCD6, AHRR, SKOR1, CALML4,
CLN6, BTNL3, IGDCC3, FRMPD2B, MIR4458HG, SNAPC5, LINC01019, RPL4, SNORD18A, SNORD18B, SNORD16, SNORD18C, C15orf61, IQCH-AS1, SPESP1, PARP16, ANP32A-IT1, MIR4312, SCARNA14, TIPIN, IGDCC4, LCTL, MRPL36, RAB11A, FEM1B,
LOC728613, MIR4511, DENND4A, LRRC14B, MAP2K5, AAGAB, CILP, CLPX, NDUFS6, EWSAT1, DPP8, GLCE, MIR4277, DIS3L, IQCH, MIR4311, LPCAT1, SMAD6, SLC24A1, ICE1, PLEKHG4B, NR2E3, IRX2-DT, PDCD7, FAM238C,
IRX4, ANP32A, CORO2B, INTS14, ADAMTS12, IRX2, KBTBD13, UBAP1L, SPG21, ANKDD1A, SLC51B, RASL12, PAQR5, ZWILCH, PPIB, MAP2K1, LINC00593, PTEN, SNX22, MEGF11, HBEGF, HACD3, THAP10, LARP6, TERT,
ITGA11
